Gene set: PMC2810662-gb-2009-10-11-r121-S6.XLSX-Sheet2-NFYA NFYA
Species: Homo sapiens
Database: Enrichr library Rummagene transcription factors
Study: PMC2810662
Set type: gene sets mined from supplementary tables of open-access papers
Resource: https://rummagene.com/

Genes (10):
- BRCA1 (BRCA1 DNA repair associated)
- EGR2 (early growth response 2)
- HOXA10 (homeobox A10)
- IRF8 (interferon regulatory factor 8)
- KLF10 (KLF transcription factor 10)
- NFATC1 (nuclear factor of activated T cells 1)
- PPARD (peroxisome proliferator activated receptor delta)
- PPARG (peroxisome proliferator activated receptor gamma)
- RREB1 (ras responsive element binding protein 1)
- SOX5 (SRY-box transcription factor 5)
